# CHAETOMELLIC ACID A

Organism: Homo sapiens
Source: Probes & Drugs

Targets (4):
- FNTA (farnesyltransferase, CAAX box, subunit alpha): biochemical pActivity 6.76
- THRB (thyroid hormone receptor beta): biochemical pActivity 8.46
- PGGT1B (protein geranylgeranyltransferase type I subunit beta): biochemical pActivity 4.04
- FNTB (farnesyltransferase, CAAX box, subunit beta): biochemical pActivity 6.76
